Organism: Homo sapiens
Source: Enrichr library Jensen COMPARTMENTS
Set type: proteins located in a subcellular compartment
Resource: http://compartments.jensenlab.org/

Genes (36):
- 18S
- ATOH7 (atonal bHLH transcription factor 7)
- CCNB2 (cyclin B2)
- CDC14A (cell division cycle 14A)
- EIF2AK4 (eukaryotic translation initiation factor 2 alpha kinase 4)
- EXOSC10 (exosome component 10)
- FBL (fibrillarin rRNA 2'-O-methyltransferase)
- FLI1 (Fli-1 proto-oncogene, ETS transcription factor)
- GCDH (glutaryl-CoA dehydrogenase)
- MTREX (Mtr4 exosome RNA helicase)
- NOP14 (NOP14 nucleolar protein)
- NRF1 (nuclear respiratory factor 1)
- NUCLEOLIN (nucleolin multifunctional protein)
- PDCD11 (programmed cell death 11)
- POP4 (POP4 ribonuclease P/MRP subunit)
- POP7 (POP7 ribonuclease P/MRP subunit)
- PRNA
- PRORP (protein only RNase P catalytic subunit)
- PTBP1 (polypyrimidine tract binding protein 1)
- PTER (phosphotriesterase related)
- PUS10 (pseudouridine synthase 10)
- RASL10A (RAS like family 10 member A)
- RMRP (RNA component of mitochondrial RNA processing endoribonuclease)
- RPLP1 (ribosomal protein lateral stalk subunit P1)
- RPP21 (ribonuclease P subunit p21)
- RPP25 (ribonuclease P/MRP subunit p25)
- RPP30 (ribonuclease P/MRP subunit p30)
- RPP38 (ribonuclease P/MRP subunit p38)
- RPP40 (ribonuclease P/MRP subunit p40)
- RPS13 (ribosomal protein S13)
- RSAD2 (radical S-adenosyl methionine domain containing 2)
- SKIC2 (SKI2 subunit of superkiller complex)
- TBX5 (T-box transcription factor 5)
- TRUB1 (TruB pseudouridine synthase family member 1)
- UBTF (upstream binding transcription factor)
- UCN (urocortin)

Gene list: Ribonuclease MRP complex
